calcium ion regulated lysosome exocytosis (GO:1990927)
Mus musculus, miEAA, GO Annotations indirect mature

microRNAs (19):
- mmu-let-7b-5p
- mmu-miR-149-5p
- mmu-miR-17-5p
- mmu-miR-181a-5p
- mmu-miR-1971
- mmu-miR-1981-5p
- mmu-miR-19b-3p
- mmu-miR-299a-3p
- mmu-miR-3092-3p
- mmu-miR-3110-5p
- mmu-miR-324-3p
- mmu-miR-411-5p
- mmu-miR-5125
- mmu-miR-541-5p
- mmu-miR-696
- mmu-miR-758-3p
- mmu-miR-770-3p
- mmu-miR-7b-5p
- mmu-miR-9-5p
